muscle alpha-actinin binding
Macaca mulatta, Gene Ontology annotations

Binding to muscle isoforms of actinin. Muscle alpha-actinin isoforms are found in skeletal and cardiac muscle and are localized to the Z-disc.

Identifier: GO:0051371
Parent terms: is a alpha-actinin binding
Aspect: molecular function
Evidence codes: IBA biological aspect of ancestor; IEA electronic annotation

Genes annotated directly (2):
- LDB3 (LIM domain binding 3): enables, IBA; IEA
- PKD2L1 (polycystin 2 like 1, transient receptor potential cation channel): enables, IBA; IEA

Genes annotated directly: enables, IEA (4):
- MYPN (myopalladin)
- NRAP (nebulin related anchoring protein)
- SYNPO2 (synaptopodin 2)
- TTN (titin)

Genes annotated directly: enables, IBA (6):
- PDLIM1 (PDZ and LIM domain 1)
- PDLIM2 (PDZ and LIM domain 2)
- PDLIM3 (PDZ and LIM domain 3)
- PDLIM4 (PDZ and LIM domain 4)
- PDLIM5 (PDZ and LIM domain 5)
- PDLIM7 (PDZ and LIM domain 7)
